mRNA_STAT3_19796622
Homo sapiens, Harmonizome dataset ESCAPE Omics Signatures of Genes and Proteins for Stem Cells

Study: PMID:19796622
Set type: PubMedID
Association: gene-PubMedID associations by PubMedID of publication reporting gene signature
Measurement: association by data aggregation

Positive association (110):
ACOX2, ACTA1, ADH4, AFP, ALPG, ANGPT1, ANXA3, APOF, ART4, BOC, CASR, CCDC110, CCDC148, CCER2, CDH20, CEACAM5, CFH, CH25H, CHMP4B, CIITA, CLCA4, CLTC, CUBN, CXCL10, CYP24A1,
CYP4F12, DCLK1, DGKI, DMRT2, DNAAF1, DUSP10, DYRK4, ENTREP1, FAM217A, FAT3, FOXA2, GSTT4, H3C2, HBE1, HERC5, HGD, HKDC1, IL24, IL7R, IQCF5, KCNH5, KCTD16, KLB, KLK3, LCP2,
LGALS2, LIPF, LOXL4, LRFN2, MBL2, MID2, MUC4, MX2, NOS1AP, NPPB, NR2E3, NRG1, NRP2, NWD1, NXPH1, OR4M1, OR56B1, OTOR, PDZK1IP1, PITX1, POU6F1, PRDM6, PRSS23, PRSS38, PTAFR,
QRFPR, RBM41, RDH8, RGS8, RIBC2, S100A5, SCGN, SCN5A, SGCA, SGPP2, SLC19A3, SLC25A34, SLC35G2, SLCO2A1, SPRR4, SRGN, ST6GALNAC5, STMN4, SYNE1, SYNPO2L, SYPL2, TFEC, TH, THEM5, THEMIS,
TMED6, TMEM171, TMEM213, TMPRSS11BNL, TRIM15, TTLL8, VNN1, WNT3A, ZIM2, ZYG11A

Negative association (141):
- ACSS3 (acyl-CoA synthetase short chain family member 3)
- ADAMTS18 (ADAM metallopeptidase with thrombospondin type 1 motif 18)
- ADGRG4 (adhesion G protein-coupled receptor G4)
- ADRB1 (adrenoceptor beta 1)
- AGBL2 (AGBL carboxypeptidase 2)
- AHRR (aryl hydrocarbon receptor repressor)
- AIRN (antisense of IGF2R non-protein coding RNA)
- ALOX15B (arachidonate 15-lipoxygenase type B)
- AMELX (amelogenin X-linked)
- ANKRD22 (ankyrin repeat domain 22)
- ANXA10 (annexin A10)
- APOC4 (apolipoprotein C4)
- ARSB (arylsulfatase B)
- ASB7 (ankyrin repeat and SOCS box containing 7)
- BTN2A2 (butyrophilin subfamily 2 member A2)
- C1QL2 (complement C1q like 2)
- C3orf52 (chromosome 3 open reading frame 52)
- CABYR (calcium binding tyrosine phosphorylation regulated)
- CALCB (calcitonin related polypeptide beta)
- CALN1 (calneuron 1)
- CASKIN1 (CASK interacting protein 1)
- CCDC154 (coiled-coil domain containing 154)
- CCDC89 (coiled-coil domain containing 89)
- CD8B (CD8 subunit beta)
- CDH9 (cadherin 9)
- CDKN2A (cyclin dependent kinase inhibitor 2A)
- CLEC12A (C-type lectin domain family 12 member A)
- CLEC2L (C-type lectin domain family 2 member L)
- CNTN5 (contactin 5)
- COL4A6 (collagen type IV alpha 6 chain)
- CPEB3 (cytoplasmic polyadenylation element binding protein 3)
- CRISPLD1 (cysteine rich secretory protein LCCL domain containing 1)
- CYP2R1 (cytochrome P450 family 2 subfamily R member 1)
- DCT (dopachrome tautomerase)
- DISP2 (dispatched RND transporter family member 2)
- DMRTA1 (DMRT like family A1)
- DNAJB12 (DnaJ heat shock protein family (Hsp40) member B12)
- DPY19L1 (dpy-19 like C-mannosyltransferase 1)
- DRD4 (dopamine receptor D4)
- DSC2 (desmocollin 2)
- EBF2 (EBF transcription factor 2)
- ELF5 (E74 like ETS transcription factor 5)
- EOMES (eomesodermin)
- EPHB1 (EPH receptor B1)
- ERG (ETS transcription factor ERG)
- ERMN (ermin)
- FAM181A (family with sequence similarity 181 member A)
- FAM50B (family with sequence similarity 50 member B)
- FAR2 (fatty acyl-CoA reductase 2)
- FBXL21P (F-box and leucine rich repeat protein 21, pseudogene)
- FGF22 (fibroblast growth factor 22)
- FGL2 (fibrinogen like 2)
- FRMD4B (FERM domain containing 4B)
- GABRD (gamma-aminobutyric acid type A receptor subunit delta)
- GABRG1 (gamma-aminobutyric acid type A receptor subunit gamma1)
- GABRR3 (gamma-aminobutyric acid type A receptor subunit rho3)
- GALNTL5 (polypeptide N-acetylgalactosaminyltransferase like 5)
- GCKR (glucokinase regulator)
- GDPD2 (glycerophosphodiester phosphodiesterase domain containing 2)
- GHRL (ghrelin and obestatin prepropeptide)
- GJA3 (gap junction protein alpha 3)
- GPRIN1 (G protein regulated inducer of neurite outgrowth 1)
- GRM5 (glutamate metabotropic receptor 5)
- GUCY1A1 (guanylate cyclase 1 soluble subunit alpha 1)
- HOXB8 (homeobox B8)
- HOXC12 (homeobox C12)
- HSBP1L1 (heat shock factor binding protein 1 like 1)
- HSD17B2 (hydroxysteroid 17-beta dehydrogenase 2)
- IGSF23 (immunoglobulin superfamily member 23)
- JCAD (junctional cadherin 5 associated)
- KCNJ9 (potassium inwardly rectifying channel subfamily J member 9)
- KCNT1 (potassium sodium-activated channel subfamily T member 1)
- KCTD19 (potassium channel tetramerization domain containing 19)
- KIAA1549L (KIAA1549 like)
- KRT9 (keratin 9)
- LHX5 (LIM homeobox 5)
- LOC100130301
- LRRC18 (leucine rich repeat containing 18)
- LSM14B (LSM family member 14B)
- LTA (lymphotoxin alpha)
- MAT1A (methionine adenosyltransferase 1A)
- MBNL3 (muscleblind like splicing regulator 3)
- MBOAT4 (membrane bound ghrelin O-acyltransferase MBOAT4)
- MED28 (mediator complex subunit 28)
- MMP16 (matrix metallopeptidase 16)
- MPST (mercaptopyruvate sulfurtransferase)
- NRP1 (neuropilin 1)
- OR1N2 (olfactory receptor family 1 subfamily N member 2)
- PAK5 (p21 (RAC1) activated kinase 5)
- PCDHA4 (protocadherin alpha 4)
- PDE5A (phosphodiesterase 5A)
- PIGT (phosphatidylinositol glycan anchor biosynthesis class T)
- PIWIL1 (piwi like RNA-mediated gene silencing 1)
- PNLIPRP2 (pancreatic lipase related protein 2 (gene/pseudogene))
- PNMA8B (PNMA family member 8B)
- POGK (pogo transposable element derived with KRAB domain)
- POU3F2 (POU class 3 homeobox 2)
- PPP1R1B (protein phosphatase 1 regulatory inhibitor subunit 1B)
- PSCA (prostate stem cell antigen)
- PSMB11 (proteasome subunit beta 11)
- RALY (RALY heterogeneous nuclear ribonucleoprotein)
- RASD1 (ras related dexamethasone induced 1)
- RASSF5 (Ras association domain family member 5)
- RBM46 (RNA binding motif protein 46)
- RFPL4A (ret finger protein like 4A)
- RFX3 (regulatory factor X3)
- RFX8 (regulatory factor X8)
- RIT2 (Ras like without CAAX 2)
- SAMSN1 (SAM domain, SH3 domain and nuclear localization signals 1)
- SCML4 (Scm polycomb group protein like 4)
- SHISAL1 (shisa like 1)
- SLC15A2 (solute carrier family 15 member 2)
- SLC1A1 (solute carrier family 1 member 1)
- SLC22A15 (solute carrier family 22 member 15)
- SLC35D4 (solute carrier family 35 member D4)
- SLC6A5 (solute carrier family 6 member 5)
- SLITRK3 (SLIT and NTRK like family member 3)
- SPTY2D1 (SPT2 chromatin protein domain containing 1)
- SSTR2 (somatostatin receptor 2)
- STK32C (serine/threonine kinase 32C)
- SULT1B1 (sulfotransferase family 1B member 1)
- SULT1C2 (sulfotransferase family 1C member 2)
- SYNDIG1L (synapse differentiation inducing 1 like)
- TAC4 (tachykinin precursor 4)
- TATDN2 (TatD DNase domain containing 2)
- TBC1D9B (TBC1 domain family member 9B)
- TCF21 (transcription factor 21)
- THRB (thyroid hormone receptor beta)
- TMEM217 (transmembrane protein 217)
- TMEM45B (transmembrane protein 45B)
- TSHB (thyroid stimulating hormone subunit beta)
- UCP1 (uncoupling protein 1)
- UGT1A5 (UDP glucuronosyltransferase family 1 member A5)
- UPK3A (uroplakin 3A)
- UPK3B (uroplakin 3B)
- USP9Y (ubiquitin specific peptidase 9 Y-linked)
- UTS2 (urotensin 2)
- ZC3H6 (zinc finger CCCH-type containing 6)
- ZIC2 (Zic family zinc finger 2)
- ZIC4 (Zic family zinc finger 4)
- ZNF318 (zinc finger protein 318)
